Organism: Homo sapiens
Source: Enrichr library Rare Diseases GeneRIF ARCHS4 Predictions
Set type: genes associated with a disease
Resource: https://www.ncbi.nlm.nih.gov/gene/about-generif

Genes (200):
SLC18B1, ST3GAL4, FOXM1, WFIKKN1, ADAM10, SORT1, TFAP2A, CSNK1D, TYR, RAB27A, CHCHD6, TEX2, ROPN1, MELTF, TBC1D16, AMH, PHACTR1, CEP57, EVC, PLOD3, HSF4, KMT2D, TRPM1, GPI, SLC45A2,
QPCT, SOX10, PIR, AMDHD2, ALX1, MMP17, CDK2, MSH4, MYO10, FZR1, CCDC82, TPCN2, MYO5A, ALG8, MLPH, LIMS2, TAS1R3, ABCD1, LZTR1, GPR179, SH3PXD2A, ITPKB, UCN2, CD63, CTB-60B18.10,
DAB2, GPR143, SLC1A4, NNT, SLC16A6, RECQL4, SLC25A5, C10orf90, UAP1L1, ZNF629, MCF2L, NARS2, GSTP1, TEKTIP1, SLC4A2, GPR161, TNFRSF14, PPP6R3, GLMP, NT5DC3, TBC1D7, CLCN7, OSGIN1, FSCN2, FOXK2,
FMN1, SGK1, HTT, RAI1, DYNC2H1, TP53TG3F, DMPK, TTC39A, MIMS2, WSB2, ST6GALNAC1, MIMS1, MICAL3, ARFGAP1, RP11-758N13.3, NDUFC2, PSEN2, WFDC1, RP11-566K11.2, PPARGC1A, MICE, FRG2DP, SLC34A3, MSLNL, ANXA5,
ALDOA, SEMA6A, RTEL1-TNFRSF6B, CLNS1A, SACK1E, PAEP, TTYH3, MAP3K12, SLC35F2, PMEL, PLXNA1, INPP4B, RAP2B, NPLOC4, SLFNL1, KRTAP19-1, DCT, SH3PXD2B, SLC24A5, TRAK2, RNF225, ZDHHC11, ATP10A, OSTM1, TMEM33,
BEST1, PAQR4, DUS1L, MTMR2, CYTH3, EDNRB, WDR81, INTS1, GAPDHS, CSPG4, HOXD8, TDRD12, VAT1, SPATS1, PRR5-ARHGAP8, RP11-1084J3.1, RAB11FIP3, ROPN1B, ZNF276, ABCB5, SPMIP2, BIRC7, AVPI1, ASAH1, RPS3AP3,
HMCN1, NQO1, TMEM184A, RAB38, CABLES1, OCA2, IQCE, TSBP1, CAPN3, MLANA, HMG20B, IGSF3, MITF, RP11-3K24.2, SLC5A4, DNASE1L2, SLC35B2, FARP2, SNCA, DYNC1H1, HPS4, SELENON, INCENP, EME2, MFSD12,
ST6GALNAC2, ETV5, CYGB, FAM53B, DSTYK, TYRP1, FAM167B, PRAME, EXOC3, PTTG1IP, ARHGAP8, MRE11, GPAT4, BACE2, CTNNB1, GPS1, NAV2, RXRG, USP22, GPNMB, ZSWIM8, MAGEC1, CDH19, LZTS1, RABL6

Gene set: Oculocutaneous albinism type 2
